NKX3-1 (NK3 homeobox 1)
Homo sapiens, ChEA3 tissue library, colon

Content: genes co-expressed with the factor in samples of this tissue

Co-expressed genes (300):
RP11-154D6.2, NEUROD2, RP5-878I13.1, SNAP23P1, ZNF397, GAPDHP63, AC006509.7, TMX2-CTNND1, GAPDHP40, RP11-16L9.1, PPM1N, APOBEC3D, PCDHB1, RP11-113I24.1, TPT1P2, AC096664.1, GAPDHP2, NUDT6, KRT8P34, KRT84, DPP3, MED31, KRT8P7, CIBAR1P2, SENP8,
HSPA8P5, DHRS7B, GSTP1, TPM3P1, ANXA2P2, GDPGP1, GABBR2, CNKSR2, ZBTB49, RP11-567M21.3, IL9R, TOR1A, TMEM35B, SYT14, YWHAZP4, RNF121, SMUG1, LRTM1, TMEM126A, ENO4, RNF181, TMA16, KRT8P43, DNAJA1P3, LTC4S,
TMEM25, SMIM22, GAPDHP72, CLVS1, NDUFB4P1, SWSAP1, MIXL1, MAIP1, CFAP68, RIC8B, UBE2N, MTCO1P15, RP4-775C13.1, DYNLT2B, CCDC170, PIP5KL1, NUDT8, ABHD14A, LRRC37A5P, AAMP, TMED9, ZMAT5, IL31RA, WIPF3, CDNF,
TFF3, AIG1, CH507-42P11.1, PCDHA5, UQCR10, NCBP2AS2, AC009967.3, LRRC47, LRPAP1, EFNA4, TZMP1, ERG28, MRPL32, ANKRD39, NDUFC1, CSTF1, MTCO2P12, NTNG1, SLC6A16, RP5-862P8.3, FKBP7, LYPD4, MRPS18C, POGLUT1, COX7A2,
PSMB5, HEATR3, SIGLEC11, KRT18P14, MED30, IER3IP1, THAP7, LRRC4C, VRK3, TIMM10B, AGTRAP, MANBAL, HSD17B10, IFI27L2, C2orf15, IGKV1-12, KRT18P34, KRT8P46, GOT2, RWDD2A, GAPDHP70, HSP90AB3P, AGK, C19orf25, RPL7P59,
FTH1P10, PLD5, PABPN1, DDX43, ATP5PO, DNASE2, IKBKB, C8orf88, RP11-51O6.1, NAP1L6P, POLR2L, MSS51, IGFALS, CRBN, PARS2, PDCL, IMP3, PSMG2, RWDD3, SLC4A1APP1, RAB6C-AS1, TBL2, METTL25, ESPNP, NPAT,
C11orf52, ING2, SLC2A4, COX16, DCTPP1, SHOX, U2AF1, SUMF1, RP11-266I3.1, RP11-627K11.1, RP11-111K18.1, NOG, DPH6, RP11-92K2.2, RPL36AL, RP11-439L8.2, DYNLT3, HGH1, CTA-351J1.1, RPS15AP6, FKBP1C, KRT8P50, SNAPC5, GLRX3, UBA3,
OCIAD2, RPL7AP66, C2orf68, NPM1P21, ABRAXAS2, MT3, CTB-134H23.3, SPSB1, PHB1P10, BOLA2B, TAF1B, ZSWIM4, C9orf85, C5orf15, TMEM105, FAM124A, WDR20, ZNF596, RP11-302I18.1, YBX1P1, C15orf61, CTC-484M2.1, SPDEF, CWC15, BCDIN3D,
SPTSSA, SLC25A5P7, ARV1, RPL15P18, MED10, KRT18P9, PRR34, Z97634.3, CHMP2B, EPDR1, RP11-24B13.2, AREL1, PEX11G, ATP1A4, IGHMBP2, PPIB, NPM1P39, IL32, RP3-417G15.1, CTDSPL2, LEMD3, SPATC1L, CNFN, IGKV1-33, AC091633.2,
TRAPPC5, PDCD2L, NUBPL, PRMT7, SMIM7, ZDHHC4, HINT2, COMMD2, CMB9-22P13.1, RP11-1021N1.1, KRT18P31, IGKV1-9, TXNDC9, DHRS7, SHPK, CNGA1, SLC66A3, RAB7B, GALK1, SLC25A5P2, UBTFL9, CCDC34, SNRPF, ATP6V1F, DEDD,
TYROBP, LSM2, TEFM, CKLF, CTSC, TSLIG2, ZNF209P, CDC123, HTATSF1P1, ACOX3, NFYAP1, SHLD3, SCGB2A1, ANXA2P1, CIB1, GOLGA2P10, NALF1, SLC35E4, KRTCAP2, TTC39C, CNNM2, SDR39U1, NMNAT1, POLE4, KIAA0513,
HSD17B1, GMPR2, MRPS6, WDFY1, RP11-46H11.2, MESD, RP13-93L13.2, GCNT4, CRIPT, DPCD, HSPA14, RP11-290L1.4, EYA3, BCKDHA, RPSAP48, SLC38A12, DHX29, CLEC16A, MRS2, SMNDC1, NOXO1, NSUN4, PIGM, VPS33B, HSPD1P6
